Precancerous Conditions
Homo sapiens, DisGeNET, curated associations

UMLS: C0032927
Class: Neoplastic Process

Associated genes (110):
- CDKN2A (cyclin dependent kinase inhibitor 2A): score 0.40; CTD; 1 papers
- PTGS2 (prostaglandin-endoperoxide synthase 2): score 0.40; CTD; 2 papers
- HRAS (HRas proto-oncogene, GTPase): score 0.35; CTD; 1 papers
- VEGFA (vascular endothelial growth factor A): score 0.35; CTD; 1 papers
- AKT1 (AKT serine/threonine kinase 1): score 0.33; CTD; 1 papers
- CCND1 (cyclin D1): score 0.33; CTD; 1 papers
- MUC1 (mucin 1, cell surface associated): score 0.33; CTD; 1 papers
- CDH1 (cadherin 1): score 0.32; CTD; 1 papers
- IL6 (interleukin 6): score 0.32; CTD; 1 papers
- MGMT (O-6-methylguanine-DNA methyltransferase): score 0.32; CTD; 1 papers
- STAT3 (signal transducer and activator of transcription 3): score 0.32; CTD; 1 papers
- ABL1 (ABL proto-oncogene 1, non-receptor tyrosine kinase): score 0.31; CTD; 1 papers
- ARG1 (arginase 1): score 0.31; CTD; 1 papers
- CAT (catalase): score 0.31; CTD; 1 papers
- EGF (epidermal growth factor): score 0.31; CTD; 1 papers
- FOXM1 (forkhead box M1): score 0.31; CTD; 1 papers
- IGF2 (insulin like growth factor 2): score 0.31; CTD; 1 papers
- MDM2 (MDM2 proto-oncogene): score 0.31; CTD; 1 papers
- MPO (myeloperoxidase): score 0.31; CTD; 1 papers
- PRKAA1 (protein kinase AMP-activated catalytic subunit alpha 1): score 0.31; CTD; 1 papers
- PSCA (prostate stem cell antigen): score 0.31; CTD; 1 papers
- MIR196B (microRNA 196b): score 0.31; CTD; 1 papers
- ACTC1 (actin alpha cardiac muscle 1): score 0.30; CTD; 1 papers
- ACY1 (aminoacylase 1): score 0.30; CTD; 1 papers
- ALDH2 (aldehyde dehydrogenase 2 family member): score 0.30; CTD; 1 papers
- ANXA4 (annexin A4): score 0.30; CTD; 1 papers
- ATP5F1B (ATP synthase F1 subunit beta): score 0.30; CTD; 1 papers
- BCAT2 (branched chain amino acid transaminase 2): score 0.30; CTD; 1 papers
- CDX2 (caudal type homeobox 2): score 0.30; CTD; 1 papers
- CEBPA (CCAAT enhancer binding protein alpha): score 0.30; CTD; 1 papers
- CFL1 (cofilin 1): score 0.30; CTD; 1 papers
- CHN2 (chimerin 2): score 0.30; CTD; 1 papers
- CISH (cytokine inducible SH2 containing protein): score 0.30; CTD; 1 papers
- CPS1 (carbamoyl-phosphate synthase 1): score 0.30; CTD; 1 papers
- EFNB2 (ephrin B2): score 0.30; CTD; 1 papers
- EIF4EBP1 (eukaryotic translation initiation factor 4E binding protein 1): score 0.30; CTD; 1 papers
- FTH1 (ferritin heavy chain 1): score 0.30; CTD; 1 papers
- GJB1 (gap junction protein beta 1): score 0.30; CTD; 1 papers
- GSTA4 (glutathione S-transferase alpha 4): score 0.30; CTD; 1 papers
- GSTP1 (glutathione S-transferase pi 1): score 0.30; CTD; 6 papers
- HADH (hydroxyacyl-CoA dehydrogenase): score 0.30; CTD; 1 papers
- IGFBP1 (insulin like growth factor binding protein 1): score 0.30; CTD; 1 papers
- IRS1 (insulin receptor substrate 1): score 0.30; CTD; 1 papers
- KRT8 (keratin 8): score 0.30; CTD; 1 papers
- PEBP1 (phosphatidylethanolamine binding protein 1): score 0.30; CTD; 1 papers
- PRDX1 (peroxiredoxin 1): score 0.30; CTD; 1 papers
- PHB1 (prohibitin 1): score 0.30; CTD; 1 papers
- PIM1 (Pim-1 proto-oncogene, serine/threonine kinase): score 0.30; CTD; 1 papers
- PRKG1 (protein kinase cGMP-dependent 1): score 0.30; CTD; 1 papers
- MAPK8 (mitogen-activated protein kinase 8): score 0.30; CTD; 1 papers
- MAPK9 (mitogen-activated protein kinase 9): score 0.30; CTD; 1 papers
- MAP2K7 (mitogen-activated protein kinase kinase 7): score 0.30; CTD; 1 papers
- SERPINB3 (serpin family B member 3): score 0.30; CTD; 1 papers
- SIX3 (SIX homeobox 3): score 0.30; CTD; 1 papers
- SOD2 (superoxide dismutase 2): score 0.30; CTD; 2 papers
- STAT5A (signal transducer and activator of transcription 5A): score 0.30; CTD; 1 papers
- TPM4 (tropomyosin 4): score 0.30; CTD; 1 papers
- TRIO (trio Rho guanine nucleotide exchange factor): score 0.30; CTD; 1 papers
- TSC2 (TSC complex subunit 2): score 0.30; CTD; 1 papers
- IFT88 (intraflagellar transport 88): score 0.30; CTD; 1 papers
- ALDH4A1 (aldehyde dehydrogenase 4 family member A1): score 0.30; CTD; 1 papers
- GSTO1 (glutathione S-transferase omega 1): score 0.30; CTD; 1 papers
- NR1I3 (nuclear receptor subfamily 1 group I member 3): score 0.30; CTD; 2 papers
- TNK2 (tyrosine kinase non receptor 2): score 0.30; CTD; 1 papers
- YIF1A (Yip1 interacting factor homolog A, membrane trafficking protein): score 0.30; CTD; 1 papers
- UQCR11 (ubiquinol-cytochrome c reductase, complex III subunit XI): score 0.30; CTD; 1 papers
- SULF1 (sulfatase 1): score 0.30; CTD; 1 papers
- WSCD1 (WSC domain sialate O sulfotransferase 1): score 0.30; CTD; 1 papers
- EXOSC2 (exosome component 2): score 0.30; CTD; 1 papers
- COG4 (component of oligomeric golgi complex 4): score 0.30; CTD; 1 papers
- ZBTB20 (zinc finger and BTB domain containing 20): score 0.30; CTD; 1 papers
- NOP16 (NOP16 nucleolar protein): score 0.30; CTD; 1 papers
- ERGIC3 (ERGIC and golgi 3): score 0.30; CTD; 1 papers
- TRIT1 (tRNA isopentenyltransferase 1): score 0.30; CTD; 1 papers
- DPP10 (dipeptidyl peptidase like 10): score 0.30; CTD; 1 papers
- PBLD (phenazine biosynthesis like protein domain containing): score 0.30; CTD; 1 papers
- DDX54 (DEAD-box helicase 54): score 0.30; CTD; 1 papers
- CCDC134 (coiled-coil domain containing 134): score 0.30; CTD; 1 papers
- PSD2 (pleckstrin and Sec7 domain containing 2): score 0.30; CTD; 1 papers
- AOPEP (aminopeptidase O (putative)): score 0.30; CTD; 1 papers
- COL23A1 (collagen type XXIII alpha 1 chain): score 0.30; CTD; 1 papers
- SLC52A3 (solute carrier family 52 member 3): score 0.30; CTD; 1 papers
- TMEM132D (transmembrane protein 132D): score 0.30; CTD; 1 papers
- SOCS4 (suppressor of cytokine signaling 4): score 0.30; CTD; 1 papers
- SIRPA (signal regulatory protein alpha): score 0.30; CTD; 1 papers
- TTLL9 (tubulin tyrosine ligase like 9): score 0.30; CTD; 1 papers
- PRICKLE2 (prickle planar cell polarity protein 2): score 0.30; CTD; 1 papers
- HIGD2A (HIG1 hypoxia inducible domain family member 2A): score 0.30; CTD; 1 papers
- TSLIG1 (tRNA splicing ligase complex subunit 1): score 0.30; CTD; 1 papers
- MIRLET7B (microRNA let-7b): score 0.30; CTD; 1 papers
- MIRLET7D (microRNA let-7d): score 0.30; CTD; 1 papers
- MIR125A (microRNA 125a): score 0.30; CTD; 1 papers
- MIR145 (microRNA 145): score 0.30; CTD; 1 papers
- MIR200B (microRNA 200b): score 0.30; CTD; 1 papers
- MIR211 (microRNA 211): score 0.30; CTD; 1 papers
- MIR212 (microRNA 212): score 0.30; CTD; 1 papers
- MIR26B (microRNA 26b): score 0.30; CTD; 1 papers
- MIR30A (microRNA 30a): score 0.30; CTD; 1 papers
- MIR30D (microRNA 30d): score 0.30; CTD; 1 papers
- MIR98 (microRNA 98): score 0.30; CTD; 1 papers
- MIR99B (microRNA 99b): score 0.30; CTD; 1 papers
- MIR324 (microRNA 324): score 0.30; CTD; 1 papers
- MIR331 (microRNA 331): score 0.30; CTD; 1 papers
- MIR338 (microRNA 338): score 0.30; CTD; 1 papers
- MIR340 (microRNA 340): score 0.30; CTD; 1 papers
- MIR409 (microRNA 409): score 0.30; CTD; 1 papers
- MIR483 (microRNA 483): score 0.30; CTD; 1 papers
- MIR92B (microRNA 92b): score 0.30; CTD; 1 papers
- MIR652 (microRNA 652): score 0.30; CTD; 1 papers
- MAGED4 (MAGE family member D4): score 0.30; CTD; 1 papers
